Organism: Mus musculus
Source: Enrichr library MGI Mammalian Phenotype Level 4 2024
Set type: genes associated with a phenotype
Resource: http://www.informatics.jax.org/

Genes (49):
- Psen1 (presenilin 1)
- Glrb (glycine receptor, beta subunit)
- Ror2 (receptor tyrosine kinase-like orphan receptor 2)
- Flnb (filamin, beta)
- Tent5a (terminal nucleotidyltransferase 5A)
- Clcn1 (chloride channel, voltage-sensitive 1)
- Hes7 (hes family bHLH transcription factor 7)
- Traf4 (TNF receptor associated factor 4)
- SSPOP
- Hhat (hedgehog acyltransferase)
- Bmal1 (basic helix-loop-helix ARNT like 1)
- Hoxb13 (homeobox B13)
- Col12a1 (collagen, type XII, alpha 1)
- Hoxb8 (homeobox B8)
- Pcsk5 (proprotein convertase subtilisin/kexin type 5)
- Hip1 (huntingtin interacting protein 1)
- Chst11 (carbohydrate sulfotransferase 11)
- Dnaaf3 (dynein, axonemal assembly factor 3)
- Mbtd1 (mbt domain containing 1)
- Pmm2 (phosphomannomutase 2)
- Scube3 (signal peptide, CUB domain, EGF-like 3)
- Pax1 (paired box 1)
- Cilk1 (ciliogenesis associated kinase 1)
- Cep57 (centrosomal protein 57)
- Tbx6 (T-box 6)
- Dmd (dystrophin, muscular dystrophy)
- Pofut1 (protein O-fucosyltransferase 1)
- Fgfr3 (fibroblast growth factor receptor 3)
- Galc (galactosylceramidase)
- Large1 (LARGE xylosyl- and glucuronyltransferase 1)
- Idh2 (isocitrate dehydrogenase 2 (NADP+), mitochondrial)
- Loxl3 (lysyl oxidase-like 3)
- Mllt3 (myeloid/lymphoid or mixed-lineage leukemia; translocated to, 3)
- Sik3 (SIK family kinase 3)
- Slc29a1 (solute carrier family 29 (nucleoside transporters), member 1)
- Gdf11 (growth differentiation factor 11)
- Dnah11 (dynein, axonemal, heavy chain 11)
- Npr3 (natriuretic peptide receptor 3)
- Nsdhl (NAD(P) dependent steroid dehydrogenase-like)
- Ccn2 (cellular communication network factor 2)
- Cacna2d2 (calcium channel, voltage-dependent, alpha 2/delta subunit 2)
- Hspg2 (perlecan (heparan sulfate proteoglycan 2))
- THUMPD3-AS1
- Col1a1 (collagen, type I, alpha 1)
- Acp2 (acid phosphatase 2, lysosomal)
- Nkx3-2 (NK3 homeobox 2)
- Cacna1s (calcium channel, voltage-dependent, L type, alpha 1S subunit)
- Hgs (HGF-regulated tyrosine kinase substrate)
- Bmper (BMP-binding endothelial regulator)

Gene list: Abnormal Vertebral Column Morphology MP:0004703
